Organism: Homo sapiens
Source: Alliance of Genome Resources disease annotations
Evidence codes: IAGP association of genotype and phenotype; IDA direct assay; IEA electronic annotation; IEP expression pattern; IGI genetic interaction; IMP mutant phenotype

Associated genes (28):
- AGTR1 (angiotensin II receptor type 1): implicated, IMP PMID:18604484; IAGP
- ATP2A2 (ATPase sarcoplasmic/endoplasmic reticulum Ca2+ transporting 2): implicated, IAGP PMID:20687374
- ATP5PF (ATP synthase peripheral stalk subunit F6): marker, IEP PMID:14654753
- CAT (catalase): implicated, IAGP PMID:15735318
- CDK7 (cyclin dependent kinase 7): implicated via orthology, IEA based on KIN28 (Sce)
- ELN (elastin): implicated via orthology, IEA based on Eln (Mmu)
- FGFR2 (fibroblast growth factor receptor 2): marker via orthology, IEA based on Fgfr2 (Rno)
- FTO (FTO alpha-ketoglutarate dependent dioxygenase): implicated, IGI PMID:23691120
- GATA5 (GATA binding protein 5): implicated via orthology, IEA based on Gata5 (Mmu)
- GNB3 (G protein subunit beta 3): implicated, IAGP; IGI PMID:23691120
- GRK4 (G protein-coupled receptor kinase 4): implicated, IAGP PMID:15097232
- HAVCR1 (hepatitis A virus cellular receptor 1): marker, IEP PMID:22923545
- HSD11B1 (hydroxysteroid 11-beta dehydrogenase 1): implicated, IAGP PMID:26671915
- LCN2 (lipocalin 2): marker, IEP PMID:22923545
- MIR126 (microRNA 126): marker, IEP PMID:24794206
- NOS2 (nitric oxide synthase 2): implicated, IAGP PMID:11702222
- NOS3 (nitric oxide synthase 3): implicated via orthology, IEA based on Nos3 (Mmu) | implicated, IAGP PMID:11394896; IAGP PMID:9084930
- NPPB (natriuretic peptide B): marker, IEP PMID:9350073
- NPR2 (natriuretic peptide receptor 2): implicated, IAGP PMID:10082481
- PHACTR1 (phosphatase and actin regulator 1): implicated, IAGP PMID:34758666
- PTPN1 (protein tyrosine phosphatase non-receptor type 1): implicated, IAGP PMID:20101100
- RARRES2 (retinoic acid receptor responder 2): marker, IEP PMID:24047472
- RBP4 (retinol binding protein 4): marker, IEP PMID:19556974; IEP PMID:31865725
- REN (renin): implicated, IDA PMID:1152295
- RNLS (renalase, FAD dependent amine oxidase): implicated, IAGP PMID:17216203
- SBF1 (SET binding factor 1): implicated via orthology, IEA based on Sbf1 (Rno)
- SLC12A3 (solute carrier family 12 member 3): implicated, IAGP PMID:15480096; IAGP PMID:15824464
- TNFRSF1B (TNF receptor superfamily member 1B): implicated via orthology, IEA based on Tnfrsf1b (Mmu)

Associated genes: implicated, IAGP (6):
RGS5, ATP1B1, PTGIS, ECE1, CYP3A5, ADD1

Shown not to apply (1):
- ACSM3 (acyl-CoA synthetase medium chain family member 3): not implicated, IAGP PMID:11592044

Disease: essential hypertension
A hypertension with no known cause. It is the most common type of hypertension.
Identifier: DOID:10825
Synonyms: EHT; idiopathic hypertension; primary hypertension
Parent terms: is a hypertension
